Organism: Drosophila melanogaster
Source: Gene Ontology annotations
Aspect: biological process
Evidence codes: IBA biological aspect of ancestor; IEA electronic annotation; IMP mutant phenotype; ISS sequence or structural similarity

Genes annotated directly (4):
- CG14270 (uncharacterized protein): involved in, IMP PMID:40022150; ISS; IBA
- CG31229 (uncharacterized protein): involved in, IEA; IBA
- CG34132 (uncharacterized protein): involved in, ISS; IBA; IEA
- Tim13 (Tim13): involved in, ISS; IBA; IEA

Genes annotated directly: involved in, ISS (4):
Mulk, Tim9a, Tim9b, Tim8

Genes annotated directly: involved in, ISS; IBA (4):
- CG42302 (uncharacterized protein)
- CG6878 (uncharacterized protein)
- Tim10 (Translocase of inner membrane 10)
- Tom70 (Translocase of outer membrane 70)

Further genes annotated to more specific terms (12):
CG32267, CG34200, CG7382, mge, Tim17b, Tim17b1, Tim17b2, Tim23, Tom20, Tom40, Tom7, ttm50

GO term: protein insertion into mitochondrial inner membrane
The processes mediating the insertion of proteins into the mitochondrial inner membrane. Mitochondrial inner membrane proteins can get inserted from the cytosol, by crossing the outer membrane and being guided by an inner membrane translocase complex into their final destination in the inner membrane. Some proteins present in the intermembrane space can get inserted into the inner mitochondrial membrane. Finally, some proteins are inserted into the inner membrane from the matrix side of the membrane.
Identifier: GO:0045039
Synonyms: mitochondrial inner membrane protein import; protein import into mitochondrial inner membrane; protein transport into mitochondrial inner membrane
Parent terms: is a inner mitochondrial membrane organization; is a mitochondrial protein import pathway
Child terms with annotated genes: TOM-TIM23-SORT-mediated protein insertion into the mitochondrial inner membrane (13); TOM-TIM22-mediated mitochondrial inner membrane protein insertion (15)
